Organism: Homo sapiens
Source: ChEA3 tissue library, hematopoietic
Content: genes co-expressed with the factor in samples of this tissue

Co-expressed genes (300):
RPS29P24, OSTCP6, RPL36P19, GLI4, BCO1, HMGB3P9, SLIT1, AC004461.4, AC005102.1, SHLD1, UPF3AP3, NFU1P1, HSBP1P1, RP11-341G5.2, F8A1, RP11-274B21.5, HMGN2P39, DSCC1, PPP2CB, ENO4, LRRIQ3, CLTA, NUP62, OR51M1, VAMP2,
DHH, RUNX2, AC074367.1, C1QTNF7, KLHL42, MTCO1P11, RP11-373E16.1, MC1R, RRS1, RP11-229C3.4, ROR1, AC004159.1, SRGAP2D, CTD-2528L19.3, FKBP4P6, PELP1, SLC23A3, RP11-212D19.5, FKBP15, LRRC9, AC069154.4, NDUFB2, HMGB1P38, BZW1P1, DOK1,
GMEB2, ANXA2P2, RHOT2, MRE11P1, HACL2, RP11-561O4.1, GCC2, RP3-522D1.2, BANF1, SAMD15, CFAP210, RPS6KA4, FERRY3, AC026150.6, RP11-680E19.1, KIF18BP1, CEBPZOS, HNRNPA1P15, NDUFB5P1, TENM4, PSMA1, NFU1P2, OSTF1P1, CTD-2351A8.1, NANOS1,
RP11-216N21.2, HMGB1P19, RP11-18O15.1, HP1BP3, SLC9C1, RP11-40G16.1, RP11-111G20.3, COXFA4, MYBL2, HNRNPA1P52, CLUHP6, FASTK, AC009310.1, TPT1P1, RP11-986E7.2, CYP1B1, MEGF8, YWHAQP9, ERO1A, CH25H, RP11-673C5.1, RNASEH2B, ZNF971P, ZNF362, UNC93B1,
RP11-335M9.1, RP1-283E3.4, LMO2, OR51I2, PRELID3BP11, OSBPL8, RAD23BP1, SLC47A1P1, NCDN, RPS24P12, GJD4, FCGR1A, RPRD1A, HNRNPA1P51, HNRNPA1P9, ZNF431, ATAD3A, RP11-274B18.3, CEBPD, SASH1, ANXA2P1, RDH13, SINHCAFP3, RP4-604A21.1, SLC25A23,
MMP16, TMEM62, SUB1P3, ITIH4, SLITRK2, MROH9, SLC38A12, FKTN, ZPR1, CTD-2192J16.22, PTTG1, OR4A45P, PRMT9, CBX3P2, RPLP2, HNRNPA1P60, CD1B, LYPD2, MTCO3P39, C10orf90, HNRNPA1P67, CEP295, ADAM20P3, PRRG3, RWDD2A,
SH2B2, NAA60, LRRC66, RP4-583P15.15, TACC3, VAC14, CST3, CTB-79E8.3, CELF6, RPL13AP5, MTCO1P14, RTL5, CYBA, ZNF366, OR51A3P, FAM174C, ANXA2, TMSB10, IER3, RPS7P8, THSD7B, PSG3, POLR2J, TMEM160, BOLA2B,
AC012501.3, ADSL, TMEM102, SCGB3A1, CXCL9, GAS2L2, AC006978.6, KCNK13, NOP58, LCMT2, MRPL23, SCGB1A1, RNASET2, MPPE1, SLC15A3, CDKAL1, GOLGA8J, SDF4, TAF3, HPR, LRRC45, EFHD2, NICOL1, TYMP, FBXO43,
CTC-425K20.1, RP11-134F2.7, SNN, WIPF1, EEF1A1P34, AC090498.1, ARHGAP30, RPL13P, HMGB1P16, RAC1, ZMYND15, RNF166, FBXW5, CYP2W1, SECTM1, UBXN8, RPL28, LTC4S, ERCC1, RP1-15D7.1, CH17-8C20.5, GNAI2, PLD6, TEDC1, RP11-308N19.5,
CSNK1G2, RP11-270C12.3, SLC38A10, BORCS8-MEF2B, GRAMD4, SEH1L, CCL17, SLC12A9, AL928654.7, SPAG11B, SENP3, AC016831.6, RP11-183C12.1, ARHGAP45, RCCD1, MAN2B2, EXTL3, CARD9, SSBP4, LGALS8, RP11-383G6.4, FGFBP2, ATP6V1A, LGALS2, VASP,
RPS2P28, RPL13, PWWP2B, C1QA, RP5-1118D24.2, TMEM191B, PBLD, HES4, PPP1R9B, PLEKHO1, RP4-640E24.1, MAFB, ABHD17A, PPP6R1, EMP1, TWF2, ATP5PBP6, COTL1, RASSF4, RPS2P46, CSF1R, TOMM20L, PABPN1, HNRNPA1P55, RPS9,
CRIP1, TEPSIN, FGL2, SERPINF2, UBE2G2, PNRC2P1, CSK, CTDNEP1, F8A3, CHCHD10, TMEM100, SLAMF8, RP11-1099M24.7, METRNL, CTSA, EMILIN2, RP11-844G16.1, INO80B-WBP1, CTD-3214H19.16, MRPL2P1, SELENOW, MAD2L1, CORO1B, APOBR, IRF7

Transcription factor: ASCL2 (achaete-scute family bHLH transcription factor 2)
